blood coagulation, extrinsic pathway
Rattus norvegicus, Gene Ontology annotations

A protein activation cascade that initiates blood coagulation, starting with a signal from tissue factor (TF), a cell-surface, integral-membrane protein, which converts Factor IX to IXa, and Factor IXa converts Factor X to Xa. Factor Xa then initiates the common pathway.

Identifier: GO:0007598
Synonyms: initiation of blood coagulation cascade, tissue factor pathway
Parent terms: is a protein activation cascade; part of blood coagulation, fibrin clot formation
Aspect: biological process
Evidence codes: TAS traceable author statement

Genes annotated directly (1):
- F5 (coagulation factor V): involved in, TAS PMID:15172885
